glyceryl-ether monooxygenase activity
Dictyostelium discoideum, Gene Ontology annotations

Catalysis of the reaction: 1-alkyl-sn-glycerol + O2 + (tetrahydrobiopterin/tetrahydropteridine) = 1-hydroxyalkyl-sn-glycerol + H2O + (dihydrobiopterin/dihydropteridine).

Identifier: GO:0050479
Parent terms: is a oxidoreductase activity, acting on paired donors, with incorporation or reduction of molecular oxygen, reduced pteridine as one donor, and incorporation of one atom of oxygen
Aspect: molecular function
Evidence codes: IBA biological aspect of ancestor

Genes annotated directly (3):
- DDB_G0282137 (hypothetical protein): enables, IBA
- DDB_G0281443 (hypothetical protein): enables, IBA
- DDB_G0277137 (SUR2-type hydroxylase/desaturase catalytic region-containing protein): enables, IBA
